# cognitive

Organism: Homo sapiens
Source: Harmonizome dataset GeneRIF Biological Term Annotations
Set type: biological term
Association: gene-biological term associations from literature-supported statements describing functions of genes
Measurement: association by literature curation

Genes (382):
CLIC2, PCDH19, TP53, CCL2, IDO1, APOD, GH1, PHF8, PLXNB3, CYP46A1, SLC6A15, PER1, ADIPOQ, SELP, IL1B, WWC1, LRP8, SORT1, ATN1, SORL1, PYY, CD274, HTR6, OCLN, PNP,
CACNA1C, SYNJ2, FTSJ1, TNFRSF1A, PER3, SIRT1, HTT, APOA5, AGRP, EHD3, ZFYVE26, MBL2, HBA1, CETP, MTR, DRD4, NOS1, TBC1D24, CHRNB2, PAK3, PRNP, CLOCK, SPAST, AGTR2, SCN9A,
SLC6A4, CST3, NOS2, CSF3, GLI3, DBNDD1, AS3MT, LGALS3, KCNJ6, MAGI2, SPON1, HSPA8, GJB1, GHRL, MPO, UBQLN1, RIGI, GABRA1, GRM3, FLNA, CLRN3, CR1, LDLR, TREM2, TSPO,
MIR137, LMNA, MTHFR, MTOR, RAB4A, BAX, FA2H, CLSTN1, NOS3, NEDD9, JARID2, FGB, PDCD1, CP, APOE, MAOA, SERPINA3, PRKN, BSX, SNRNP70, HTR1A, MMP9, PFN1, OPHN1, TARDBP,
TSC2, GSTT1, DBN1, GTF2IRD1, S100A9, DISC1, CYBB, APCS, ANG, CNR1, IL17A, SIGMAR1, CTNNB1, ADRB2, TACR1, TACR3, CAMK1, HTR2A, EXOC6B, IL1A, GDF15, IL6, DMD, PPP1R1B, SNCA,
NCAM1, EIF2AK3, RELN, APOC1, TPH2, SMS, ALB, VEGFA, YWHAE, TSC1, PSEN1, ACSL4, TOMM40, CX3CR1, CHRNA7, CAMTA1, MAPK1, RGS4, CNR2, ATP13A2, GOLM1, CREBBP, LRRK2, DTNBP1, RAB39B,
PTPRD, CSF1, AMY1A, CASP1, SLC2A9, PAX6, NRGN, PCSK9, SLC6A3, NRXN1, ALOX12, RPS6KA3, SGCE, NPC2, OXTR, ST3GAL3, VDR, PPARG, CFH, ATXN3, PRODH, CHGA, IGF2, PRKAG2, DRD3,
CHMP2B, HFE, ANKK1, KCNQ2, CYP2D6, SOAT1, GRIA3, SYP, LRMDA, CLU, CHRNA5, PTEN, NOTCH3, SOD2, HP, GDNF, NR3C1, POMC, NRG1, EGF, PDE4D, CXCL8, KIAA0319, AR, COMT,
OR7D4, CCL7, STXBP5L, ADGRL3, ABCA7, SELPLG, ZNF804A, FOXP2, GDI1, SOD1, ALDH5A1, KCNA1, GSTM1, BACE1, SLC1A2, MIF, INSR, SERPINA13P, AQP4, NEWENTRY, CSF1R, APOA1, EIF2AK2, CHRNA4, OXT,
TCF4, SCN1A, HCRT, ZNF778, HDAC2, CA2, LRP2, DMPK, RAB7A, PLA2G6, CHRNB4, HSD11B1, FGF23, DCX, ATF4, FABP3, IDE, UFD1, SHANK2, ATL1, LRP1, ADRA2C, KCNH3, SLC19A1, AKT1,
PICALM, MAPK8IP2, ANKRD11, IL10, NTS, NGF, LCN2, TXN, CEP89, FMR1, RTN4R, BCL2, MIR125B1, SLC6A1, ESR1, C5, C9orf72, PABPN1, ZNF41, GPX1, ATXN1, REST, BCHE, GSK3B, TF,
GCKR, CRHR1, SLC18A2, BMP2, PTGS2, ATP1A3, TNFRSF1B, ITGB3, CHRM2, GNAS, BLVRA, IGF1, CRP, SLC25A5, TNF, FGA, ENO2, NCF1, GRIN2B, NR3C2, NLGN4X, DAOA, MFN2, CLIP2, DDIT4,
DLG4, TOR1A, HTR2C, BDNF, SLC2A1, CASP3, PRKACA, ATP6AP2, NQO2, RGS14, DYRK1A, MECP2, STMN1, DRD1, DNAAF4, SELL, DRD2, LRP1B, ALAD, SLC5A7, SCN2A, OPRD1, ASMT, ANK3, HSPB1,
ACE, FKBP5, CYP19A1, RIMS1, TMEM106B, NPPB, S100B, IL1RAPL1, SPG11, QPCT, STH, ESR2, PRND, AHSG, APP, RAB5A, STXBP1, DCDC2, TFAP2B, CXCR1, HOMER1, HGF, FBXO7, ZNF674, GSTP1,
RAB27A, NLRP6, MAPT, APTX, ARHGAP22, MTRNR2L1, CHRNA3, NF1, CHAT, PTPN5, APH1B, SNAP25, IL11, CYP26B1, MX1, HMOX1, GTF2I, APBB2, SRPX2, SULT4A1, CYP2C19, ADORA2A, CLSTN2, TP63, ALOX15,
BCR, GBA1, VSNL1, ADH1B, DARS2, ALDH2, LEP
